Organism: Homo sapiens
Source: Harmonizome dataset HMDB Metabolites of Enzymes
Set type: metabolite
Association: protein-metabolite associations by manual literature curation
Measurement: association by literature curation

Genes (34):
- APOA5 (apolipoprotein A5)
- APOA4 (apolipoprotein A4)
- APOC3 (apolipoprotein C3)
- MOGAT2 (monoacylglycerol O-acyltransferase 2)
- PLB1 (phospholipase B1)
- APOA1 (apolipoprotein A1)
- MOGAT1 (monoacylglycerol O-acyltransferase 1)
- DGAT1 (diacylglycerol O-acyltransferase 1)
- MTTP (microsomal triglyceride transfer protein)
- CPT1A (carnitine palmitoyltransferase 1A)
- LIPG (lipase G, endothelial type)
- SLC27A1 (solute carrier family 27 member 1)
- CETP (cholesteryl ester transfer protein)
- APOE (apolipoprotein E)
- CPT1B (carnitine palmitoyltransferase 1B)
- CPT2 (carnitine palmitoyltransferase 2)
- DGAT2 (diacylglycerol O-acyltransferase 2)
- LIPC (lipase C, hepatic type)
- PNPLA3 (patatin like domain 3, 1-acylglycerol-3-phosphate O-acyltransferase)
- CEL (carboxyl ester lipase)
- CD36 (CD36 molecule (CD36 blood group))
- MGLL (monoglyceride lipase)
- PNLIP (pancreatic lipase)
- PNLIPRP1 (pancreatic lipase related protein 1)
- PNLIPRP2 (pancreatic lipase related protein 2 (gene/pseudogene))
- MOGAT3 (monoacylglycerol O-acyltransferase 3)
- LPL (lipoprotein lipase)
- PNPLA4 (patatin like domain 4, phospholipase and triacylglycerol lipase)
- LIPE (lipase E, hormone sensitive type)
- LIPA (lipase A, lysosomal acid type)
- CES1 (carboxylesterase 1)
- P4HB (prolyl 4-hydroxylase subunit beta)
- APOB (apolipoprotein B)
- LIPF (lipase F, gastric type)

Gene set: TG(20:3(5Z,8Z,11Z)/20:3(5Z,8Z,11Z)/20:4(5Z,8Z,11Z,14Z))
Link: http://www.hmdb.ca/metabolites/HMDB51092
